Organism: Saccharomyces cerevisiae S288C
Source: Gene Ontology annotations
Aspect: molecular function
Evidence codes: EXP inferred from experiment; IBA biological aspect of ancestor; IDA direct assay; IEA electronic annotation; RCA reviewed computational analysis

Genes annotated directly (3):
- GPP1 (glycerol-1-phosphatase GPP1): enables, IDA PMID:8662716; IBA; IEA; RCA (part of glycerol biosynthetic process; occurs in cytosol; has input water; has input glycerol 1-phosphate(2-); has output glycerol)
- GPP2 (glycerol-1-phosphatase GPP2): enables, IDA PMID:8662716; IBA; IEA; RCA (part of glycerol biosynthetic process; occurs in cytosol; has input water; has input glycerol 1-phosphate(2-); has output glycerol)
- PYP1 (putative phosphoric monoester hydrolase): enables, EXP PMID:24374639; IDA PMID:26071590; IEA

GO term: sn-glycerol 1-phosphatase activity
Catalysis of the reaction: H2O + sn-glycerol 1-phosphate = glycerol + phosphate.
Identifier: GO:0000121
Parent terms: is a phosphatase activity
